Phenotype: Small face
Species: Homo sapiens
Database: Human Phenotype Ontology gene annotations
Description: A face that is short and narrow.
Identifier: HP:0000274
Synonyms: Facial hypoplasia; Hypoplasia of face; Microface; Microfacies; Short and narrow face; Small facies
Parent terms: is a Abnormal facial shape
Child terms with annotated genes: Narrow face (114); Short face (19)

Genes with this phenotype in their diseases (20):
- ANTXR1 (ANTXR cell adhesion molecule 1): GAPO syndrome (OMIM:230740, 2/2)
- B3GAT3 (beta-1,3-glucuronyltransferase 3): Larsen-like syndrome, B3GAT3 type (OMIM:245600)
- B4GALT7 (beta-1,4-galactosyltransferase 7): Ehlers-Danlos syndrome, spondylodysplastic type, 1 (OMIM:130070)
- CHST3 (carbohydrate sulfotransferase 3): Larsen-like syndrome, B3GAT3 type (OMIM:245600)
- COG1 (component of oligomeric golgi complex 1): COG1-congenital disorder of glycosylation (OMIM:611209, 1/2)
- DDX11 (DEAD/H-box helicase 11): Warsaw breakage syndrome (OMIM:613398, 1/1)
- DHX30 (DExH-box helicase 30): neurodevelopmental disorder with severe motor impairment and absent language (OMIM:617804, 3/12)
- DONSON (DNA replication fork stabilization factor DONSON): Meier-Gorlin syndrome 10 (OMIM:621528, 1/1)
- FGFR3 (fibroblast growth factor receptor 3): thanatophoric dysplasia type 2 (OMIM:187601); thanatophoric dysplasia type 1 (OMIM:187600)
- FLNA (filamin A): Melnick-Needles syndrome (OMIM:309350, 1/1)
- GHR (growth hormone receptor): Laron syndrome (OMIM:262500)
- INSR (insulin receptor): Donohue syndrome (OMIM:246200)
- MAU2 (MAU2 sister chromatid cohesion factor): Cornelia de Lange syndrome 7 (OMIM:621570, 1/8)
- NR4A2 (nuclear receptor subfamily 4 group A member 2): Developmental delay-language impairment-dopa responsive dystonia-parkinsonism syndrome due to 2q24 microdeletion (ORPHA:1617, frequent)
- PAN2 (poly(A) specific ribonuclease subunit PAN2): developmental delay with variable cardiac and renal congenital anomalies and dysmorphic facies (OMIM:621384, 1/5)
- PPP1R15B (protein phosphatase 1 regulatory subunit 15B): Primary microcephaly-mild intellectual disability-young-onset diabetes syndrome (ORPHA:391408, occasional)
- SCN3A (sodium voltage-gated channel alpha subunit 3): epilepsy, familial focal, with variable foci 4 (OMIM:617935, 1/1)
- SOX9 (SRY-box transcription factor 9): campomelic dysplasia (OMIM:114290)
- TBR1 (T-box brain transcription factor 1): Developmental delay-language impairment-dopa responsive dystonia-parkinsonism syndrome due to 2q24 microdeletion (ORPHA:1617, frequent)
- TRMT10A (tRNA methyltransferase 10A): Primary microcephaly-mild intellectual disability-young-onset diabetes syndrome (ORPHA:391408, occasional)

Further genes annotated to more specific terms (131):
- DNA2 (DNA replication helicase/nuclease 2)
- BLM (BLM RecQ like helicase)
- TRIP11 (thyroid hormone receptor interactor 11)
- MSX1 (msh homeobox 1)
- WNT10A (Wnt family member 10A)
- EFEMP1 (EGF-like fibulin extracellular matrix protein 1)
- RFC2 (replication factor C subunit 2)
- AP4E1 (adaptor related protein complex 4 subunit epsilon 1)
- SLC6A8 (solute carrier family 6 member 8)
- TUBB4A (tubulin beta 4A class IVa)
- SEMA3E (semaphorin 3E)
- SLC16A2 (solute carrier family 16 member 2)
- STRADA (STE20 related adaptor alpha)
- VPS37D (VPS37D subunit of ESCRT-I)
- BORCS8 (BLOC-1 related complex subunit 8)
- PLK4 (polo like kinase 4)
- ZDHHC9 (zDHHC palmitoyltransferase 9)
- FBXL4 (F-box and leucine rich repeat protein 4)
- SIX1 (SIX homeobox 1)
- SMS (spermine synthase)
- ELN (elastin)
- ATP7A (ATPase copper transporting alpha)
- WNT10B (Wnt family member 10B)
- NHS (NHS actin remodeling regulator)
- MTM1 (myotubularin 1)
- POLR1D (RNA polymerase I and III subunit D)
- NSUN2 (NOP2/Sun RNA methyltransferase 2)
- TMEM270 (transmembrane protein 270)
- FGFR1 (fibroblast growth factor receptor 1)
- FKBP6 (FKBP prolyl isomerase family member 6 (inactive))
- SUMO1 (small ubiquitin like modifier 1)
- SLC9A6 (solute carrier family 9 member A6)
- NCF1 (neutrophil cytosolic factor 1)
- CHD7 (chromodomain helicase DNA binding protein 7)
- NOTCH3 (notch receptor 3)
- SATB2 (SATB homeobox 2)
- HIVEP2 (HIVEP zinc finger 2)
- NEB (nebulin)
- TBX1 (T-box transcription factor 1)
- CPAP (centrosome assembly and centriole elongation protein)
- CEP63 (centrosomal protein 63)
- ATR (ATR checkpoint kinase)
- MEGF8 (multiple EGF like domains 8)
- PAX3 (paired box 3)
- DNAJC30 (DnaJ heat shock protein family (Hsp40) member C30)
- GTF2IRD1 (GTF2I repeat domain containing 1)
- BCOR (BCL6 corepressor)
- RFX7 (regulatory factor X7)
- MYH3 (myosin heavy chain 3)
- BAZ1B (bromodomain adjacent to zinc finger domain 1B)
- ACTA1 (actin alpha 1, skeletal muscle)
- NGLY1 (N-glycanase 1)
- COL18A1 (collagen type XVIII alpha 1 chain)
- RYR1 (ryanodine receptor 1)
- LMOD3 (leiomodin 3)
- MED12 (mediator complex subunit 12)
- KBTBD13 (kelch repeat and BTB domain containing 13)
- POLR1C (RNA polymerase I and III subunit C)
- CENPT (centromere protein T)
- RBBP8 (RB binding protein 8, endonuclease)
- PBX1 (PBX homeobox 1)
- LRP6 (LDL receptor related protein 6)
- CFL2 (cofilin 2)
- NIN (ninein)
- RECQL4 (RecQ like helicase 4)
- BUD23 (BUD23 rRNA methyltransferase and ribosome maturation factor)
- GTF2IRD2 (GTF2I repeat domain containing 2)
- PAX9 (paired box 9)
- CEP295 (centrosomal protein 295)
- CTCF (CCCTC-binding factor)
- HECTD4 (HECT domain E3 ubiquitin protein ligase 4)
- PCNT (pericentrin)
- STX1A (syntaxin 1A)
- NUP85 (nucleoporin 85)
- METTL27 (methyltransferase like 27)
- EDA (ectodysplasin A)
- DSTYK (dual serine/threonine and tyrosine protein kinase)
- GTF2I (general transcription factor IIi)
- STEEP1 (STING1 ER exit protein 1)
- ERCC4 (ERCC excision repair 4, endonuclease catalytic subunit)
- NFIX (nuclear factor I X)
- CENPE (centromere protein E)
- LIMK1 (LIM domain kinase 1)
- CEP152 (centrosomal protein 152)
- HYOU1 (hypoxia up-regulated 1)
- TNNI2 (troponin I2, fast skeletal type)
- RUNX2 (RUNX family transcription factor 2)
- NOG (noggin)
- MARK2 (microtubule affinity regulating kinase 2)
- UPF3B (UPF3B regulator of nonsense mediated mRNA decay)
- IRF6 (interferon regulatory factor 6)
- EYA1 (EYA transcriptional coactivator and phosphatase 1)
- SLC37A4 (solute carrier family 37 member 4)
- POLR1B (RNA polymerase I subunit B)
- KLHL41 (kelch like family member 41)
- FMR1 (fragile X messenger ribonucleoprotein 1)
- RAB23 (RAB23, member RAS oncogene family)
- NALCN (sodium leak channel, non-selective)
- UBB (ubiquitin B)
- MICU1 (mitochondrial calcium uptake 1)
- TRAIP (TRAF interacting protein)
- TSPAN7 (tetraspanin 7)
- TCOF1 (treacle ribosome biogenesis factor 1)
- NSD1 (nuclear receptor binding SET domain protein 1)
- ATRIP (ATR interacting protein)
- WRN (WRN RecQ like helicase)
- GRHL3 (grainyhead like transcription factor 3)
- UBE3B (ubiquitin protein ligase E3B)
- MYPN (myopalladin)
- NSDHL (NAD(P) dependent 3-beta-hydroxysteroid dehydrogenase NSDHL)
- MAP2K2 (mitogen-activated protein kinase kinase 2)
- PQBP1 (polyglutamine binding protein 1)
- CLIP2 (CAP-Gly domain containing linker protein 2)
- TGFA (transforming growth factor alpha)
- RLIM (ring finger protein, LIM domain interacting)
- APC2 (APC regulator of Wnt signaling pathway 2)
- CHRNB1 (cholinergic receptor nicotinic beta 1 subunit)
- RYR3 (ryanodine receptor 3)
- TBL2 (transducin beta like 2)
- GREM2 (gremlin 2, DAN family BMP antagonist)
- TNNT3 (troponin T3, fast skeletal type)
- KMT2D (lysine methyltransferase 2D)
- NSMCE2 (NSE2 SUMO ligase component of SMC5/6 complex)
- ANTXR2 (ANTXR cell adhesion molecule 2)
- EDARADD (EDAR associated via death domain)
- SIN3A (SIN3 transcription regulator family member A)
- TPM3 (tropomyosin 3)
- FBN1 (fibrillin 1)
- LMNA (lamin A/C)
- TPM2 (tropomyosin 2)
- EIF4H (eukaryotic translation initiation factor 4H)
